# negative regulation of cardiac chamber formation

Organism: Canis lupus familiaris
Source: Gene Ontology annotations
Aspect: biological process
Evidence codes: IEA electronic annotation

Any process that stops, prevents or reduces the frequency, rate or extent of cardiac chamber formation.

Genes annotated directly (1):
- TBX2 (T-box transcription factor 2): involved in, IEA

Identifier: GO:1901211
Synonyms: down regulation of cardiac chamber formation; down regulation of heart chamber formation; down-regulation of cardiac chamber formation; down-regulation of heart chamber formation; downregulation of cardiac chamber formation; downregulation of heart chamber formation
Parent terms: is a negative regulation of developmental process; is a regulation of cardiac chamber formation
Regulates: negatively regulates cardiac chamber formation
